Organism: Mus musculus
Source: Gene Ontology annotations
Aspect: biological process
Evidence codes: IEA electronic annotation; ISO sequence orthology

Genes annotated directly (3):
- Acot4 (acyl-CoA thioesterase 4): involved in, IEA; ISO
- Acot8 (acyl-CoA thioesterase 8): involved in, IEA; ISO
- Got2 (glutamatic-oxaloacetic transaminase 2, mitochondrial): involved in, IEA

Further genes annotated to more specific terms (20):
Aasdhppt, Acsf3, Adss2, Aldh18a1, Aldh1l1, Aldh1l2, Ass1, Ddo, Gad1, Glud1, Glul, Got1, Mthfsl, Oat, Pycr1, Pycr2, Pycr3, Qprt, Rimkla, Rimklb

GO term: dicarboxylic acid catabolic process
The chemical reactions and pathways resulting in the breakdown of dicarboxylic acids, any organic acid containing two carboxyl (-COOH) groups.
Identifier: GO:0043649
Synonyms: dicarboxylate catabolic process; dicarboxylate catabolism; dicarboxylic acid breakdown; dicarboxylic acid catabolism; dicarboxylic acid degradation
Parent terms: is a dicarboxylic acid metabolic process; is a carboxylic acid catabolic process
Child terms with annotated genes: L-aspartate catabolic process (5); L-glutamate catabolic process (12); 10-formyltetrahydrofolate catabolic process (3); quinolinate catabolic process (1); folic acid catabolic process (1); malonate catabolic process (1)
